Disease: X-linked spinocerebellar ataxia 1
Species: Saccharomyces cerevisiae S288C
Database: Alliance of Genome Resources disease annotations
Description: An X-linked cerebellar ataxia characterized by hypotonia at birth, delayed motor development, gait ataxia, difficulty standing, dysarthria, and slow eye movements that has material basis in hemizygous mutation in the ATP2B3 gene on chromosome Xq28.
Identifier: DOID:0111829
Synonyms: ATP2B3-RELATED DISORDER; Olivopontocerebellar Atrophy, X-Linked; OPCAX; OPCA, X-Linked; SCAX1; X-linked progressive cerebellar ataxia
Parent terms: is a X-linked recessive disease; is a X-linked cerebellar ataxia; is a olivopontocerebellar atrophy; is a Spinocerebellar Ataxias
Evidence codes: IEA electronic annotation

Associated genes (1):
- PMC1 (calcium-transporting ATPase PMC1): implicated via orthology, IEA based on ATP2B3 (Hsa)
